Disease: microcephaly, growth deficiency, seizures, and brain malformations
Species: Homo sapiens
Database: Rat Genome Database disease ontology annotations
Description: A syndrome that is characterized by intrauterine growth retardation, postnatal growth deficiency with severe microcephaly, and poor or absent psychomotor development, and that has material basis in homozygous mutation in the WDR4 gene on chromosome 21q22.
Identifier: DOID:0081051
Synonyms: MIGSB
Parent terms: is a microcephaly; is a epilepsy; is a syndrome; is a Growth Disorders; is a Nervous System Malformations
Evidence codes: IAGP association of genotype and phenotype

Genes annotated directly (1):
- WDR4 (WDR4 tRNA N7-guanosine methyltransferase non-catalytic subunit): IAGP from OMIM; IAGP from ClinVar PMID:25741868; IAGP from ClinVar PMID:28492532
